# PMC3065343-mmc4.xls-FAK pathway-Transcripts Signficantly Altered Q 0 01 That Are Involved In The Focal Adhesion Kinase Pathway FAK Kegg ID 4510 PTK2

Organism: Homo sapiens
Source: Enrichr library Rummagene kinases
Set type: gene sets mined from supplementary tables of open-access papers
Resource: https://rummagene.com/

Genes (45):
ACTN1 BCL2 BRAF BUB1B-PAK6 CAPN2 CCND3 COL1A2 COL4A1 COL4A2 COL5A1 COL6A1 EGFR ERBB2 FLNB FLNC FN1 ITGA1 ITGA3 ITGA5 ITGB1 ITGB5 ITGB8 JUN LAMA3 LAMA4
LAMA5 LAMB1 LAMB3 MAPK3 MAPK9 MET MYL10 PAK2 PAK4 PAK6 PDGFB PGF PIK3CD PRKCA PTEN PTK2 SRC VASP VAV2 VAV3

Study: PMC3065343
